Organism: Caenorhabditis elegans
Source: Alliance of Genome Resources disease annotations
Evidence codes: IEA electronic annotation

Associated genes (2):
- rpl-10L (Large ribosomal subunit protein uL16): implicated via orthology, IEA based on RPL10 (Sce)
- sedl-1 (putative trafficking protein particle complex subunit 2): implicated via orthology, IEA based on TRS20 (Sce)

Disease: spondyloepiphyseal dysplasia congenita
A spondyloepiphyseal dysplasia characterized by disproportionate short stature (short trunk), abnormal epiphyses, and flattened vertebral bodies that has material basis in heterozygous mutation in the COL2A1 gene on chromosome 12q13.11.
Identifier: DOID:14789
Synonyms: SEDC; SED congenita; SED, congenital type; Spondyloepiphyseal dysplasia, congenital type; SPONDYLOEPIPHYSEAL DYSPLASIA TARDA, X-LINKED; SEDT
Parent terms: is a autosomal dominant disease; is a spondyloepiphyseal dysplasia
